Organism: Homo sapiens
Source: Harmonizome dataset CTD Gene-Disease Associations (part 1 of 2)
Set type: disease
Association: gene-disease associations by manual literature curation
Measurement: association by literature curation

Genes (3731):
HSD11B1, FBN1, AGER, INSR, NOS3, PRDX4, SP1, PTGS2, NQO1, INS, IRS2, HMGA1, LEPR, NFE2L2, PRKCB, GPX1, GCG, GCK, COL3A1, SIM1, TNF, CASP3, CAT, IL1B, IL6,
BAX, BCL2, RELA, PPARG, NOS2, MAPK1, MAPK3, AKT1, TGFB1, NFKBIA, CCL2, CDKN1A, JUN, FOS, NFKB1, VEGFA, IFNG, HMOX1, CCND1, ICAM1, TP53, LEP, ADIPOQ, CASP9, FAS,
SOD1, GSR, CXCL8, MMP2, PPARA, SLC2A4, CYBA, MMP9, SOD2, VCAM1, FN1, DDIT3, PPARGC1A, PCK1, BCL2L1, MPO, EDN1, CYP2E1, CASP8, ABCB1, CYP1A2, SERPINE1, IGF1, MAPK8, CYCS,
CYP1A1, HSPA5, FASN, EGR1, CYP3A4, FASLG, ALB, IL10, NCF1, G6PC1, PRKCA, CEBPB, ACTA2, IRS1, CD36, CASP7, HMGCR, TLR4, RB1, HSPB1, MYC, GSK3B, SREBF1, PARP1, TIMP1,
AGT, ABCA1, ACACA, AHR, NOX4, SPP1, COL1A1, STAT3, G6PD, IL4, GSTP1, SCD, CTNNB1, CYBB, SLC2A2, XIAP, CREB1, CCN2, IL2, CPT1A, BAD, TH, IGF1R, NPY, PCNA,
RPS6KB1, NGF, CCL3, BIRC5, GSTM3, UCP3, CEBPA, NR3C1, APP, SIRT1, XDH, HIF1A, HMGCS2, MAPK9, EGFR, AR, LPL, MAPK14, MTOR, LDLR, EIF4EBP1, MKI67, ESR1, GADD45A, CDKN1B,
REN, ACHE, CDK4, H2AX, GPT, APOE, CAV1, CD14, UGT1A1, CCNE1, MMP3, MCL1, CYP1B1, CDK1, APAF1, PRKCD, SLC2A1, MMP13, ALAD, ABCG2, CDK2, GCLC, IL18, SULT1A1, IL5,
TNFSF10, PDK4, CXCL1, ABCC3, POR, CXCL2, SCARB1, NPPA, ACOX1, TIMP2, FABP4, UCP2, GSTM2, NR1I2, ABCC1, GSTM1, CCL5, CRP, NR1I3, LIPE, MAP2K1, GPAM, ABCB11, APOA1, TOP2A,
NOS1, NPPB, CCNB1, KEAP1, AKT2, ADRB3, ASNS, MT2A, HSPD1, VIM, BDNF, ABCG1, FOXO1, CCND3, LDHB, GSTT1, PKLR, AGTR1, GSTA2, CYP7A1, MDM2, GFAP, CDC20, IKBKB, IL12B,
IGFBP1, ABCC2, ACLY, MAP2K2, UCP1, PYGL, ACE, SRC, VCAN, CEBPD, ODC1, FSHB, BAK1, ATP2A2, TNFSF11, SLC22A2, GLUL, CASP1, PRKCE, S100A8, PDK1, PRKAA1, SERPINA3, GSTA4, CCND2,
ADM, SLC16A1, RAC1, CHUK, MT1A, HGF, GJA1, MGMT, CPT2, SOD3, CLU, ID2, BID, UGT1A6, HSPA1L, CCNA2, CD44, DDIT4, HNF4A, CSRP3, PPARD, CTSD, SELENOP, CYP8B1, PPP1R15A,
FGF21, COL1A2, IL1A, SOCS3, LDHA, JUNB, CKM, ACADM, SGK1, ABCC4, PLAT, ITGB1, E2F1, LCN2, CYP17A1, ADRB2, MYH7, HMGCS1, FGF2, EGF, HRAS, ID1, TF, CFLAR, GADD45G,
TFAM, CCNB2, ALDH1A1, EHHADH, SMAD2, DUSP1, SQSTM1, SELP, AIFM1, INSIG1, G0S2, ATF3, ALDH2, CPT1B, CP, CYP2B6, CALR, HSPA1A, GSTA1, NDRG1, NR1H3, SELE, GAPDH, CASP6, CXCL10,
TIMP3, XBP1, SMAD3, STAT1, ECH1, NCF2, PTK2, TRIB3, MBP, RAF1, FMO1, ARNT, CTSB, IGFBP3, SDS, KDR, HSD17B4, POMC, JAK2, CASP4, TFRC, ATF4, ESR2, COMT, APOB,
KLK3, AQP3, PRL, FABP1, ATM, RETN, BCL2L11, TPM1, ACSL1, TNFRSF1A, LITAF, PDX1, ANGPTL4, STAR, THRSP, FBP1, MGST1, HSP90AA1, JUND, CXCL12, CDH1, RPS6, ELOVL6, HSPA1B, PLA2G2A,
ME1, HSP90B1, ACACB, GPD2, IGFBP4, ARG1, CYP2C9, EP300, RUNX2, GPD1, UBE2C, PKM, HPGD, F3, IL12A, BBC3, THBS1, ERN1, S100B, PSAT1, SLC22A3, CX3CL1, ACTB, KLF15, FLT1,
TXNRD1, CASP12, FKBP5, CYP19A1, CALCA, CRH, IER3, MGLL, TXNIP, VLDLR, FOSL1, CDKN3, PLK1, UNG, UGT1A9, KLF6, CTSS, CDKN2A, HSPA8, HSD17B12, TNFRSF10B, CYP3A5, ACADVL, EDNRA, CREBBP,
S100A4, S100A6, FBXO32, PDIA4, PLA1A, BMAL1, PIK3R1, UGT1A10, ITGA2, HMGB2, FADS1, PECAM1, ALPL, SLC25A30, APLN, ALDOA, UGT1A7, TAT, PTGS1, RGS2, TNFAIP3, CITED2, ACAA2, PFKL, EIF2S1,
BIK, ZFP36, GOT1, GPX4, EGLN3, CLDN1, PHLDA1, CYP2D6, SERPINH1, KLF10, ACOT7, HADH, ITGAV, C3, TGM2, TK1, ELOVL3, CDKN2C, BIRC2, JAK1, MAP3K5, TXN, OAT, BMP4, RRM2,
CYP4A11, LCAT, ACO2, FOXO3, ITGAM, TAC1, SQLE, KLF2, PRKAA2, MMP1, PRDX2, KIF20A, COL18A1, FBP2, CFTR, LHB, S100A9, PTPN1, EDNRB, CHEK2, IL1RN, GPX3, GHR, ATP1A1, PON1,
FABP2, MAL, NFKB2, SLC1A3, MTTP, GNAI2, MAOA, COL6A2, LIPC, NCOA1, SLC1A2, PRKAR2B, VEGFD, TGFBR2, NR4A1, PLA2G4A, TTR, NFKBIB, KLF5, ENO1, LIPA, SERPINE2, RXRA, PDIA6, UGT1A8,
CA2, COX8A, GCLM, TNFRSF11B, NRP1, MCM2, NAMPT, MSMO1, GSTK1, PNPLA2, HSD11B2, BTG2, ANXA2, AURKA, EIF2AK3, EIF4G1, PRODH, APEX1, ADRB1, CDH2, ACO1, ANXA5, BGN, ADIPOR2, DBP,
GSTA3, TGFBR1, CCNG1, F2R, MMP14, PRLR, SLC2A3, RBP1, IDH1, COX6A1, AQP1, GUSB, PMP22, VDAC1, VNN1, OLR1, LPIN1, CROT, GSTM4, CTSL, CCN1, IGF2, KRT8, SRXN1, KLHL2,
CYP4B1, PLD1, FABP3, NR1H4, APOC3, MGST3, SLC27A2, MCM7, FABP5, AFP, PGR, NTRK1, GDF15, LBP, NRF1, IGFBP5, ABCG5, RBP4, SPARC, ACSL5, TGFB2, PLAU, HACL1, ANXA3, CXCL5,
CFD, TRADD, KLF9, HSF1, ERRFI1, IGFBP2, TYMS, HADHB, RRM1, COL2A1, HBEGF, EPAS1, PERP, HSDL2, HSPA9, NUPR1, CRYAB, CKB, DGAT2, SDC4, HES1, BECN1, GAD1, GSN, BNIP3,
GYS2, EPHX1, CKS1B, ACADL, SFTPB, BIRC3, NET1, BNIP3L, CENPF, CHCHD10, PIM3, KRAS, MAP2K4, DUSP10, MMP7, ADAMTS1, IFRD1, B2M, AQP7, THBS2, HTRA2, SLC25A20, UGDH, RHOA, EPHX2,
LY6D, UGT2B17, GPNMB, GAS6, NFATC4, AMPD3, ARRDC3, CRAT, CCL11, TGFA, MAP1LC3B, GPC1, DUSP6, CDKN1C, COL6A3, FTH1, PC, H19, GSTT2, KCNJ8, COL4A1, PTTG1, CYB5A, PRDX1, ENO3,
PFKP, KLHL24, ITGB2, GCH1, HMGB1, HSD3B1, MYLK, NFIL3, SLC25A10, EEF1A1, SLCO2B1, DGAT1, AGTR2, NUSAP1, PGD, TRAF6, ECI1, PDCD4, MAP2K6, LTF, MT-CO1, CAV3, SIRT2, SDC2, ACAT1,
PDK2, RAMP1, DPP4, CYP2C19, NEK2, NDRG2, IL1R1, ATP5F1B, PNRC1, EGR2, TBX3, TGIF1, LOX, NR0B2, LYZ, PROM1, RPSA, PRNP, SERPINB2, PLIN4, CREB3L3, TNC, AOX1, ACOT1, P4HA1,
ALOX5, USP4, PDGFRB, DBI, BMP7, ACP5, SELL, PLK2, ARRB2, EEF2K, FADS2, AOC1, IER2, AKR1B1, TFF1, TKT, CFL1, FGF1, MAFF, SULF1, DAXX, UBE2B, LIF, CREM, BHLHE40,
CD40, ROCK1, NUF2, PGF, ELK1, EFNA1, IQGAP2, MAOB, RAD51, NUCB2, CHEK1, ATF2, SMAD7, ASS1, NME1, NTS, PLTP, ELN, EPO, GPX2, DNAJB9, NGFR, MAP3K1, HERPUD1, GEM,
GNAI1, PRDX6, DHCR7, RHOU, SPHK1, LMNA, FDPS, SCD5, ADH1A, TFPI2, MME, VEGFC, DIO2, SLC22A1, STEAP4, ABCC8, ST3GAL1, TNNC1, DAB1, SUCLA2, VASN, TERT, SLC22A7, ATF6, GSTM5,
ERBB3, CBS, ALDOC, PTMA, PPP2CA, HSPE1, A2M, CDC25A, HSPA2, GCNT2, SLC15A1, SPSB1, SLC25A5, ACTC1, MGST2, MAP2K3, BMP6, AURKB, RHOB, GRIN2B, TSC22D1, GH1, THY1, NRAP, ETFB,
NR1D1, IL1R2, GATA3, PTEN, ALAS1, LYN, SORD, ACOT2, RNASE4, RGS19, ARHGAP5, FRMD4B, UBB, DLAT, PDIA3, ANXA1, IL6ST, ABAT, GHRL, CD86, ABCB4, CAMK2A, MMP12, BMP2, CSF1,
SLC9A3, SHC1, SULT2A1, UCHL1, DECR1, F2, DNAJB4, HIBCH, BRCA1, CDO1, ETS2, CIRBP, DRD2, PTGES, VTN, BUB1B, WNT4, AQP4, SDHA, MIF, RPL32, PRKCQ, ERCC5, NOCT, TPI1,
CDKN2B, PTX3, SHB, KCNH2, SLC11A2, CSF2, IVNS1ABP, PLA2G7, ETS1, SNCA, LGALS3, CDK6, SLC22A5, CASP2, RBL2, CIDEC, HSD17B10, KIF15, CSRP2, ANGPT2, ZBTB16, CXCR4, GLO1, SLC5A1, PLAUR,
ATG5, GSTA5, CTSK, ADA, FKBP4, MYL2, GRIN1, GRB10, PLK4, IDH3A, FGB, TSHB, ENPP2, MRPL18, RGS4, PBK, SESN1, CD74, NR2F1, DLD, GRB2, PENK, GNA12, CD151, UBC,
HDC, ORM1, TSC22D3, PLIN2, TUBB, HSPB8, HSPA4, DCLK1, CPS1, GLB1, ETFDH, PMAIP1, STIP1, GAL, ARG2, LSS, PRKCZ, P2RX4, APRT, LAMP1, PSIP1, TFB1M, LGALS1, PSMB1, MCAM,
HNF1A, CSK, UHRF1, PCK2, PTCH1, CIDEA, NCAPG, ANGPT1, NDC80, FMO5, HCK, FXYD5, RXRG, SOX9, SLC40A1, TLR2, ADIPOR1, LGALS4, HSD17B2, CD9, SLC7A11, OGDH, POSTN, SLC39A8, PSMC5,
TALDO1, C1QA, HDAC3, CCPG1, IMPA2, MYO5A, ADRA2A, PTHLH, CD68, ABCC5, HAL, SLC8A1, INHBB, IDI1, IFNAR2, DNMT1, SKP2, NR4A3, SLC20A1, PINK1, FSCN1, FGFR1, SLC22A4, TPX2, TACC3,
HAVCR1, AKR1A1, TAGLN, CCNE2, DSC2, DLGAP5, BCL3, RELN, MXD1, NEDD4L, CXCL14, GNAS, DNAJB2, PDE1A, SESN2, HMOX2, TPM4, NDUFS1, SLC30A1, PSMB5, XRCC5, CENPE, SREBF2, RTN4, FDFT1,
SHBG, CYP2C8, CDC42, MCM4, CHPT1, DRD1, ABCG8, MMP10, PTP4A1, IRF1, VDR, ADCY9, TMEM140, MEF2D, PDHA1, HNMT, AGR2, PIK3R3, LIPG, CDK5, SUCLG1, YWHAE, CYB5R3, SPC25, VASP,
FKBP2, ALDH3A1, GAP43, TJP1, CYP51A1, TRPV1, RARB, FHL1, ANPEP, TRH, IFIT3, CNR1, LAMB1, MAP3K6, NDUFB2, GFPT1, AIFM2, EGR3, WNT5A, HADHA, CES2, COL12A1, RAMP2, BSG, ATP1B3,
PGRMC1, TNFAIP6, MFAP5, PRND, FEN1, VCL, C1QB, DNAJC3, SLC1A5, ACE2, CYP7B1, PHB1, DHCR24, CCL20, COX5A, BDH1, WSB1, CNN3, LAMC1, PAK1, SYP, POU5F1, SLC9A1, SLC2A5, TNFRSF10A,
PDGFB, OMD, KIF4A, VEGFB, NDUFA3, H2BC5, TGFB3, UGT1A3, LAMA4, TFF2, ITGA5, PPP3CA, ZWINT, TICAM1, AXIN2, PDLIM7, GOT2, HSPH1, ATP5F1A, PSMB2, MB, NPHS1, ACOX2, PEX11A, SMC4,
FOXA1, CYP24A1, MRPL12, BMI1, CGB3, KIF23, CD80, NEFH, HSD3B2, CD84, MYH2, MYH3, ALPI, CDH11, PAFAH1B1, RPS6KA1, SORT1, SMC2, FMO2, MAD2L1, ACAT2, LTA, BTG1, ABHD5, SULT1C2,
SMOC2, RHOBTB1, STIL, PTGIS, P2RY2, POLD1, IL2RA, APOA4, KIF11, MSH6, RARA, CR1L, PARM1, SCARA3, MIB1, CHAC1, ACTG1, SOX4, IFIT1, ID3, ANGPTL2, KITLG, ACP3, SLC12A1, PDE4A,
MAP1B, LAMB3, MTUS1, APOC1, NQO2, USP2, CHRM2, EPCAM, CYP11A1, AKR1C3, FTL, PRSS8, HOPX, UBE2L3, HILPDA, COX17, RRBP1, ANXA4, KIF2C, ABCC6, SLC10A1, ABHD11, DEPP1, SPAG5, MCM6,
CFB, MAP2, ACADSB, SSR3, SQOR, ALDH4A1, KCND2, GSS, PRIM1, TBXA2R, NOX1, CLK1, FBXO5, SULT1E1, EMP1, RAD50, HPRT1, DDI2, SLC30A10, AMHR2, GLP1R, SELENBP1, BDKRB2, KCNJ11, DFFA,
BAG1, CES3, SERPING1, PGK1, TUBA1A, C1S, CAPN2, TNFRSF12A, IL13, BCHE, EFNB2, RNASEH2A, PRKD3, DKK3, CSF2RB, ARRB1, EI24, CRELD2, SNX10, HEPH, UGP2, PNPLA3, SLC18A2, HAMP, TMPO,
CYB561, ADAM17, TUBB2A, SERPINC1, FOSL2, DUSP5, ADAM9, FBXO30, FOSB, MMD, MMUT, IL17RB, SLC22A8, ALDH9A1, BHMT, HSD17B7, IL33, SLC39A14, PFKFB2, FABP6, SLC30A2, DEPTOR, MYH14, RPN1, CKS2,
IL17A, SLC22A6, PLA2G6, LIN7A, PRIM2, SKAP2, RAPGEF4, APOA5, CACYBP, NDUFV2, FBLN2, PAH, HIPK2, APOA2, CALM1, INHBE, IFI27L1, COL11A1, GMNN, HOMER1, IFNGR1, SLC1A4, PTGES2, HIF3A, PEG3,
OPLAH, SERPINA6, PSMC6, ST13, COL7A1, UQCRC2, FCGR2A, RPL10, GDF10, CAPRIN1, HNRNPDL, PHGDH, HP, PER2, SLC3A2, IL24, COL6A1, PML, GLUD1, PARK7, BUB1, H6PD, PPIB, FADS3, RPS3A,
EPS8, LRG1, MEF2A, DDIT4L, PPP2CB, CD38, MYD88, DDAH1, ECHS1, RASD1, SCP2, LIFR, RBL1, NELL2, SMOC1, TSPAN4, PDGFA, SENP7, WBP1L, NR3C2, MKNK2, CH25H, ACAA1, ACADS, MAP3K7,
CMBL, SCARB2, COX4I1, SPTAN1, HSD17B1, RET, CD24, DARS1, NDUFA13, MDH1, CENPA, CEACAM1, ERBB2, CALM2, DCT, IFI30, CDCA7, CRISPLD2, OTC, QSOX1, DNAJA1, EIF1, TIMELESS, MT-CO2, CDCA3,
REL, TTK, ADRA1B, ICAM3, CTRL, TMEM14C, AGXT, ERO1A, INHA, DMBT1, ANKRD37, ATP5F1C, RASA3, MRAP, BCL6B, DLG4, IDH3B, FRMD6, MAPT, MYH6, CHRM3, CYP26A1, FSTL1, TAGLN2, GABRA1,
OGG1, CYP27A1, CDC25B, LPCAT3, PDP2, IRX3, MAP3K4, BMP5, COL15A1, ELK3, WFS1, CD163, CDC25C, CANX, MYL3, AKAP12, ENDOG, GPAT3, AMACR, ASPA, RETSAT, PLN, DIABLO, STMN1, CCNA1,
NES, CD40LG, ACSL3, NPAS2, ELOVL1, CALM3, SLCO2A1, PYGM, TES, GBE1, PTPRD, EIF4A2, HDAC1, MET, GLS, KLF4, CCR2, ADORA2A, PHYH, PRKACA, ANG, IVL, GFRA1, ENPP1, PIGA,
IRF9, DHRS3, ISG15, SFPQ, EFHD2, RPA3, TRPM4, MPZ, NDUFS4, GPX7, KRT18, KNG1, SFN, CHAT, MYCN, GATM, SNAI1, EIF5, MVD, GATA4, SLC4A4, TMSB4X, BCL2L2, MX2, UMPS,
CYP2S1, CDC6, TNFRSF1B, CPN1, SLC25A33, RFC2, PRKAB2, OSBPL1A, NRN1, TOR3A, PCCA, MGP, GLRX, SLC12A2, OCLN, LONP2, MFNG, LILRB3, MRPL45, S1PR5, ECI2, YWHAB, COX19, DNAJB6, ITIH3,
INTS3, ASPH, FOXI1, MTF1, GADD45B, ITPR1, VWF, PRKDC, CBR3, HMMR, FGA, KIFC1, DRD4, IGFBP7, CCL22, AK2, XPO1, TNFAIP2, ESRRA, NAB1, MYL9, CXCL3, EIF2A, SLC6A3, DPYD,
GAS2L1, EMX2, LGI1, PID1, RELB, TNFRSF21, TRAF2, WEE1, THRA, GRIN2A, GGT1, S100A13, RALA, POLE, PLP1, OGN, AACS, GJA4, BZW1, BCL6, NOTCH1, PFKFB3, GRIA1, HSP90AB1, ORM2,
PSMA1, COQ8A, AKR1D1, MTERF2, RAN, ASCL1, CENPU, MYL1, GCKR, SRSF7, GABARAPL1, C2, NGEF, RAB30, TMEM33, TAF7, NDUFB4, SMARCA1, SH3BP2, PPP2R2D, INHBA, PCSK9, CKAP2, GNB1, LMCD1,
IRAK1, PAICS, SRM, HK2, NTF3, STC2, TOP1, NRG1, OXT, BGLAP, IGF2R, PSMB8, SFRP2, SDF2L1, MT1E, SNAI2, SHH, AKAP9, ANLN, MYH10, ITGA1, SLC12A4, AGPAT3, PSEN2, CHGA,
MERTK, PRKCI, PROX1, NR4A2, DENND2B, MLYCD, SLC17A8, PLCL1, RNF138, RRP1B, MUC2, PLIN5, POLR2F, SLC2A8, TGIF2, PAM, SULF2, PRKG1, DHRS4, TRPC6, FOXA2, TIMM10B, PYGB, DHRS7, ARRDC2,
CTH, ABL1, SMOX, ABCD3, TSC2, OSMR, PPARGC1B, FGFR2, GDNF, PTK2B, SH3KBP1, RCOR2, MAPK12, HNRNPH3, EYA4, TCEAL8, ALPK2, LY86, PTPRG, CLGN, PPM1B, ALDH1B1, TMSB10, LCK, KIT,
SOCS2, AVP, CFH, THRB, COL5A1, PAPSS2, PLK3, CA3, MVP, TEK, ADCY5, NID2, SIAH2, NANOG, GRINA, NOG, MANF, BCR, CACNA1A, HES6, NPR1, PCOLCE, ELOVL2, SLCO1C1, RPE,
SLC25A42, CCL7, GSTO1, CCNI, TPH1, ARPP21, DPYS, TM6SF1, UGT2A3, CAPN6, RND1, AXL, NAP1L1, CGA, ID4, TRIP13, CES1, INMT, BBOX1, CREG1, SLC6A13, MARCKS, RECK, DFFB, ATP5PD,
RORC, NABP1, STX3, NME4, NFE2L1, NCAPD2, ALAS2, NUCLEOLIN, S1PR1, MSH2, FKBP10, MXD4, EZH1, NDUFB6, FBLIM1, CHGB, PLCB3, SAA4, HFE, MAPK11, PLAAT3, ABCC9, PLCB4, ALDH3A2, AK4,
PPP1R12A, HNRNPA2B1, DCN, SLC7A5, NKAIN1, ALG3, SPATA2L, CXCL9, MCM5, ATP7A, HK1, CDCA8, RPL6, S100A11, CEBPG, PLOD2, PSMB6, UNC5B, RIPK2, TFAP2A, PMEPA1, SLC10A2, SP3, LGALS8, BMP1,
SFXN1, GZMA, DDX17, NDUFS2, COPE, SEMA4A, PIM1, WAS, CSF1R, KCNMA1, IKBKG, PHLDA2, ATF5, MCM10, ALDOB, ACSS2, AGRN, SULT1A3, E2F3, HSPB6, ST3GAL5, ITPR3, PTH1R, FGG, TMEM64,
KLHL8, TCF15, DGKH, GLRA3, STRN4, ADCY2, ATOX1, HSD3B7, BBS4, FCER1G, PDHB, CHRNA4, DLG1, IFI27, GK, DBF4, PER3, NNT, CDK7, IDH2, ECT2, CCNG2, CYP3A7, SERPINA1, PDE5A,
ALDH1A2, HSD17B6, HPN, GRK5, ELL2, PSMC3, IFITM3, NAB2, SLC25A1, NEDD4, APLP2, GM2A, HAO2, SLC17A7, TNNT1, ANAPC1, FXN, PALMD, PDCD2, GRIK5, KIF14, NPR2, DSG2, PLIN1, TBC1D8,
NDUFV1, TMEM106B, HTR2A, UGT2B15, RGS7, CD8B, SGCG, EIF2AK1, RNF24, SORBS1, ACTN1, RFC5, SERINC3, DDB2, CAV2, HIGD1A, HRK, DBN1, NR1H2, MBL2, RGS16, RORA, SLC6A4, PDE4B, ACSS1,
AQP11, ATP5PF, MXD3, ICAM2, TENM3, GABPA, CNN2, PEMT, ADAMTS4, STAU2, CCKAR, LTBP2, CDK9, SPRY1, STS, GLDC, AKR7A3, CHI3L1, GRB14, FZD2, NIBAN1, CS, RBPMS, SRGN, SLC31A1,
MTHFD2, RND3, RACGAP1, CLDN4, CAPN1, ERCC1, AKR1B10, HBB, NRIP1, NREP, SPTBN1, ALOX5AP, PER1, E2F8, WFDC2, SHMT1, HYOU1, LXN, MRC1, NME2, PDLIM1, TP73, CHORDC1, STAT2, PDE4D

Gene list: Hyperglycemia
Link: http://ctdbase.org/detail.go?type=disease&acc=MESH:D006943
